Organism: Homo sapiens
Source: Harmonizome dataset HMDB Metabolites of Enzymes
Set type: metabolite
Association: protein-metabolite associations by manual literature curation
Measurement: association by literature curation

Genes (34):
- MTTP (microsomal triglyceride transfer protein)
- LPL (lipoprotein lipase)
- PNLIPRP1 (pancreatic lipase related protein 1)
- DGAT2 (diacylglycerol O-acyltransferase 2)
- PNLIP (pancreatic lipase)
- PLB1 (phospholipase B1)
- PNPLA3 (patatin like domain 3, 1-acylglycerol-3-phosphate O-acyltransferase)
- APOA1 (apolipoprotein A1)
- CETP (cholesteryl ester transfer protein)
- CES1 (carboxylesterase 1)
- LIPE (lipase E, hormone sensitive type)
- DGAT1 (diacylglycerol O-acyltransferase 1)
- LIPF (lipase F, gastric type)
- LIPC (lipase C, hepatic type)
- CD36 (CD36 molecule (CD36 blood group))
- MOGAT1 (monoacylglycerol O-acyltransferase 1)
- CPT2 (carnitine palmitoyltransferase 2)
- APOC3 (apolipoprotein C3)
- PNPLA4 (patatin like domain 4, phospholipase and triacylglycerol lipase)
- P4HB (prolyl 4-hydroxylase subunit beta)
- CPT1A (carnitine palmitoyltransferase 1A)
- MGLL (monoglyceride lipase)
- APOE (apolipoprotein E)
- CPT1B (carnitine palmitoyltransferase 1B)
- CEL (carboxyl ester lipase)
- APOA5 (apolipoprotein A5)
- APOB (apolipoprotein B)
- PNLIPRP2 (pancreatic lipase related protein 2 (gene/pseudogene))
- LIPG (lipase G, endothelial type)
- MOGAT2 (monoacylglycerol O-acyltransferase 2)
- SLC27A1 (solute carrier family 27 member 1)
- LIPA (lipase A, lysosomal acid type)
- MOGAT3 (monoacylglycerol O-acyltransferase 3)
- APOA4 (apolipoprotein A4)

Gene list: TG(14:1(9Z)/24:1(15Z)/20:2n6)
Link: http://www.hmdb.ca/metabolites/HMDB48056
